Organism: Homo sapiens
Source: ChEA3 tissue library, urinary
Content: genes co-expressed with the factor in samples of this tissue

Co-expressed genes (300):
RBM12, ZNF543, ZNF507, ZNF597, ZNF45, ZNF260, CCNT1, ZNF207, SENP1, ZBTB24, ZNF567, ZBTB39, ZFP30, ZNF234, HELZ, NPAT, RAD1, CSTF1, ZBTB6, ZNF607, PANK3, ZNF530, PRKD3, DDX52, ZNF772,
NAA25, ZNF146, SUV39H2, ZNF134, MIS18BP1, CCSAP, ZGRF1, NUP50, DPY19L3, C5orf22, TAF2, G3BP1, ZNF776, ZNF221, FIRRM, KRR1, WDR36, FANCM, ZNF510, NCBP1, NUP58, G2E3, CTDSPL2, DDX18, ERI2,
ZNF461, LATS1, SGTB, ZSCAN12, USP37, LIG3, TUBB1, ZNF529, CPSF2, EDRF1, GEN1, AQR, ALG10B, UTP25, ZNF594, APAF1, UTP20, IREB2, RAD18, CEP97, CDK12, GTF3C3, ZNF227, ZNF451, ZNF398,
CEP57L1, ZNF286A, CAND1, ZNF107, FBXO38, SIKE1, NOL11, ARL5B, RBL1, ZNF230, ZBTB33, TMPO, CHML, ASB7, SRPK1, BRIP1, DHX15, UTP15, ZNF92, RAPGEF6, XPO4, TRDMT1, MCM9, DICER1, RP11-382A20.3,
NUP155, TCERG1, HEATR6, SSXP10, ZNF749, QRSL1P3, MRPS30, PLET1, ZRANB3, ZNF678, DCP2, ZNF792, ZNF181, SCAF8, CTC-287O8.1, XPO1, ZNF155, ORC2, RP11-526D8.11, ZFAND4, ZNF283, TPP2, HNRNPA1P49, FIGNL1, CCP110,
MSH6, NR2C1, MED23, SRRD, ZNF518B, BRWD3, LMBR1, MTBP, SLC30A6, ERI1, PIGW, CEP83, DDX55, ZNF225, RLIM, TRMT5, UBA2, MAP3K7, TAS2R18P, ANKRD61, RIF1, RNF34, DGKE, SDE2, FANCD2,
RBAK, UTP6, TEFM, CEP120, TASOR2, SLC25A19, LRRC37A9P, KNL1, TBX18, ZSCAN23, FBXO30, ZFX, GSTCD, NHLRC2, ZNF551, ESCO2, TEX10, MATR3, SLF1, PM20D2, APC, SUZ12, MTX3, KIAA1586, ZNF714,
MEIOC, ZNF473, ZNF223, MTMR7, SPAST, SRSF10, STYX, TOPBP1, CCDC138, PLEKHA8, GS1-115G20.2, BCLAF1, VHL, SIX4, KLHL28, EXOC8, ZNF790, PALB2, MGA, RPL31P7, ZIK1, CRLF3, TMCO6, CAMK4, ZNF614,
ZNF195, GTF2H3, MAP4K5, SRSF1, ZNF416, PARPBP, TOP3A, TXNDC16, SOCS4, RPAP3, HUS1, RLIG1, TRA2B, ZFP82, CENPL, ZNF8-ERVK3-1, SEH1L, COIL, ICE2, CTD-2561J22.2, RFC3, ERCC6L, ATAD2, ASF1A, ZFYVE16,
CCNJ, POLR1B, GPR180, SYNCRIP, ICE1, THAP12, ZNF644, TTF2, ZNF544, ZNF100, MAK, RP11-82O19.2, ZKSCAN8, ANAPC1, FZD3, NAA30, DNA2, RP11-367H5.8, RP11-263K4.1, FBXO5, SMCHD1, NUFIP2, ZNF112, ZNF420, MPHOSPH9,
ZNF264, PAPOLA, SASS6, MTND5P2, YTHDC2, SIN3A, RP11-573M3.3, QSER1, VN1R81P, CHD1, TNPO1, ZNF138, BUB3, WDR76, TTK, MCM8, TDP1, PHF3, ARMC8, ZNF708, KIF23, TOP2A, NEDD1, ZMYM1, UTP23,
GUF1, AKAP5, RP11-325E14.5, SELENOI, NOC3L, AP4E1, RPS6KB1, ATF7IP, POLG2, LHX4, KDM6A, EXOC5, BLM, TMEM237, CDK1, TBC1D31, TUBE1, ZNF256, PHB1P9, ZNF570, ZBTB34, BRCA2, RP11-290L1.4, PGM3, RNF169

Transcription factor: ZNF180 (zinc finger protein 180)
